# autosomal recessive nonsyndromic deafness 123

Organism: Xenopus tropicalis
Source: Alliance of Genome Resources disease annotations
Evidence codes: IEA electronic annotation

An autosomal recessive nonsyndromic deafness characterized by bilateral severe to profound hearing impairment with onset as early as the first decade of life that has material basis in homozygous mutation in the STX4 gene on chromosome 16p11.

Associated genes (1):
- stx4 (syntaxin 4): implicated via orthology, IEA based on STX4 (Hsa)

Identifier: DOID:0070670
Synonyms: DFNB123
Parent terms: is a autosomal recessive nonsyndromic deafness
